Organism: Drosophila melanogaster
Source: TFLink, small-scale evidence

Targets (12):
- sna (snail): electrophoretic mobility shift assay [REDfly]; PMID 20965965, 29225023
- ovo (ovo): electrophoretic mobility shift assay [REDfly]; PMID 25557079, 20965965
- tant (tantalus): electrophoretic mobility shift assay [REDfly]; PMID 25835988, 20965965
- tsh (teashirt): DNase I footprinting,inferred by curator [ORegAnno,REDfly]; PMID 7555708, 26578589, 20965965
- rho (rhomboid): electrophoretic mobility shift assay [REDfly]; PMID 20965965, 18694568
- lab (labial): electrophoretic mobility shift assay [REDfly]; PMID 20965965, 20398649
- grim (grim): electrophoretic mobility shift assay [REDfly]; PMID 20965965, 29023471
- dpp (decapentaplegic): DNase I footprinting,chromatin immunoprecipitation assay,inferred by curator [GTRD,ORegAnno,REDfly]; PMID 7821226, 26578589, 20965965, 27924024, 7906203
- Dll (Distal-less): DNase I footprinting,electrophoretic mobility shift assay,inferred by curator [ORegAnno,REDfly]; PMID 26578589, 1358457, 27058369, 20398649, 20965965
- Antp (Antennapedia): DNase I footprinting,inferred by curator [ORegAnno,REDfly]; PMID 3215512, 26578589, 8096172, 20965965
- CycE (Cyclin E): electrophoretic mobility shift assay [REDfly]; PMID 20965965, 19799999
- pnt (pointed): chromatin immunoprecipitation assay,electrophoretic mobility shift assay [GTRD,REDfly]; PMID 28715417, 27924024, 20965965

Transcription factor: abd-A (abdominal A)
